Organism: Danio rerio
Source: Gene Ontology annotations
Aspect: molecular function
Evidence codes: IBA biological aspect of ancestor; IEA electronic annotation; ISS sequence or structural similarity

Genes annotated directly (3):
- pop5: contributes to, ISS
- prorp (protein only RNase P catalytic subunit): enables, IEA; IBA
- rpp38: contributes to, IBA | enables, IEA

GO term: ribonuclease P activity
Catalysis of the endonucleolytic cleavage of RNA, removing 5' extra nucleotides from tRNA precursor.
Identifier: GO:0004526
Synonyms: RNase P; tRNA 5' leader endonuclease activity
Parent terms: is a tRNA-specific ribonuclease activity; is a RNA endonuclease activity producing 5'-phosphomonoesters, hydrolytic mechanism
